# spliceosomal snRNP assembly

Organism: Xenopus laevis
Source: Gene Ontology annotations
Aspect: biological process
Evidence codes: IEA electronic annotation; ISS sequence or structural similarity

The aggregation, arrangement and bonding together of one or more snRNA and multiple protein components to form a ribonucleoprotein complex that is involved in formation of the spliceosome.

Genes annotated directly (5):
- clns1a.S (chloride channel, nucleotide-sensitive, 1A S homeolog): acts upstream of or within, IEA; ISS
- gemin2.S (gem nuclear organelle associated protein 2 S homeolog): acts upstream of or within, IEA; ISS
- prmt7.L (protein arginine methyltransferase 7 L homeolog): acts upstream of or within, ISS; IEA
- snrpd3.L (small nuclear ribonucleoprotein D3 polypeptide L homeolog): acts upstream of or within, IEA; ISS
- snrpf.S (small nuclear ribonucleoprotein polypeptide F S homeolog): acts upstream of or within, ISS

Genes annotated directly: acts upstream of or within, IEA (11):
- snrpd1.S (small nuclear ribonucleoprotein D1 polypeptide S homeolog)
- snrpg.L (small nuclear ribonucleoprotein polypeptide G L homeolog)
- snrpe.S (small nuclear ribonucleoprotein polypeptide E S homeolog)
- gemin4.L (gem nuclear organelle associated protein 4 L homeolog)
- snrpe.L (small nuclear ribonucleoprotein polypeptide E L homeolog)
- snrpc.S (small nuclear ribonucleoprotein polypeptide C S homeolog)
- gemin8.S (gem nuclear organelle associated protein 8 S homeolog)
- gemin8.L (gem nuclear organelle associated protein 8 L homeolog)
- clns1a.L (chloride channel, nucleotide-sensitive, 1A L homeolog)
- snrpd3.S (small nuclear ribonucleoprotein D3 polypeptide S homeolog)
- snrpg.S (small nuclear ribonucleoprotein polypeptide G S homeolog)

Further genes annotated to more specific terms (2):
- prpf31.L (pre-mRNA processing factor 31 L homeolog)
- prpf31.S (pre-mRNA processing factor 31 S homeolog)

Identifier: GO:0000387
Parent terms: is a protein-RNA complex assembly; part of mRNA splicing, via spliceosome
Child terms with annotated genes: spliceosomal tri-snRNP complex assembly (2)
